Set: Diffuse Bipolar 3B cell - Eye
Species: Homo sapiens
Database: Enrichr library HuBMAP ASCTplusB augmented 2022
Set type: marker genes of a cell type
Resource: https://hubmapconsortium.github.io/ccf-asct-reporter/

Genes (102):
AKAP6, RP11-629F19.1, LGI1, AMER3, IGF1, POU5F2, RPAP2, WDPCP, NEUROD1, SYCP1, ZNF844, WIF1, BAZ2B, FGF10, HCN1, KYNU, KLRD1, AP3B2, CCDC175, CALN1, GRM7, RP11-271C24.3, SLC30A8, KIAA1328, UNC13C,
ATP9B, AC074367.1, CCDC30, SNTG1, SVEP1, CNDP1, SLITRK5, ANKS1B, LRRC74B, RPL3L, SRGAP3, FRK, ZNF66, ZFR2, SCN1A, CHRNB4, RP11-453N18.1, NCKAP1L, CDH12, RP11-124L9.2, KPNA5, PDE11A, GSTO2, SCN2B, SLC38A4,
RP11-484L7.1, NDST3, AP000769.1, CADPS, EGFEM1P, NOPCHAP1, FGF13, CCDC125, KCNJ6, B3GAT2, ZNF713, ENPP6, CTNNA2, SUZ12P1, TBC1D32, ST18, RYR1, CFAP221, DCDC1, ZNF91, FRRS1L, OLA1P3, FAM135B, FSIP2, ADAMTSL3,
LPAR1, CTD-2554C21.2, MYLK3, GLB1L3, OPRM1, PCDH15, HLA-DQA1, RAX2, CACNA1G, TRPM3, GPM6A, KBTBD12, RFX4, CBX5P1, P2RY13, SLC30A10, HNRNPA1P54, MIPOL1, EYS, INTU, GPR137C, ASTN2, MCF2L2, GFAP, ZNF382,
GABRG3, GPR18
